Organism: Homo sapiens
Source: SMPDB, Enrichment Map gene sets

Genes (3):
GGCX NQO1 VKORC1

Pathway: Vitamin K Metabolism
Identifier: SMP0000464
